PH domain binding
Rattus norvegicus, Gene Ontology annotations

Binding to a PH domain (pleckstrin homology) of a protein, a domain of about 100 residues that occurs in a wide range of proteins involved in intracellular signaling or as constituents of the cytoskeleton.

Identifier: GO:0042731
Parent terms: is a protein domain specific binding
Aspect: molecular function
Evidence codes: IEA electronic annotation; ISO sequence orthology

Genes annotated directly (2):
- Nucleolin (nucleolin multifunctional protein): enables, ISO
- Samd11 (sterile alpha motif domain containing 11): enables, ISO

Genes annotated directly: enables, IEA; ISO (7):
Lonp1, Inpp5a, Zfp592, Sesn2, Epb41l2, Epha4, Lsm4
